Set: Attachment And Entry 9678110
Species: Homo sapiens
Database: Enrichr library Reactome Pathways 2024
Set type: genes taking part in a curated pathway
Resource: https://reactome.org/download-data

Genes (11):
E, M, N, S, 7A, TMPRSS2, 3A, CTSL, SARS CORONAVIRUS, VCP, ACE2
